miR-138-5p
Mus musculus, TargetScan Mouse

Method: predicted from conserved seed matches in 3' UTRs; 8mer sites are usually the strongest, then 7mer-m8 and 7mer-A1

Predicted targets whose best site is 7mer-1a (137):
Socs6, Akap5, Mbtd1, Rtl1, Tcf4, Ago4, Elf2, Ptp4a2, Ube2r2, Plxna4, Lratd1, Pcdh9, Atg7, Entpd1, Rims4, Pcgf3, Zfpm2, Map3k7, En2, Jarid2, Ap3m1, Sema3a, Pan3, Cacna2d1, Ank2,
Ptprr, Inip, Dach1, Lnpep, Nhsl2, H2ax, Kank1, Tnrc6b, Dcbld2, Vdac2, Ppp2r3a, Rnf150, Pxylp1, Rnf19a, Vim, Myo1c, Tcf12, Iqsec1, Ptpn4, Fam222b, Gid4, C2cd2l, Lin9, Nova1, Wwc1,
Hif1a, Zbtb20, Or1e29, Hipk3, Yipf5, Cadm1, Tceal8, Grid1, Zfp746, Cnrip1, Aebp2, Senp7, Nkain3, Patz1, Rnf38, Lonrf3, Ebf2, Sfswap, Fezf2, Erbb4, Usp49, Phf20l1, Rb1cc1, Kdm5a, Ier5l,
Ebf1, Arrb1, Tjp1, Kat6b, Bud13, Nfia, Cdk5rap2, Dek, Scrn1, Eif3j1, Rprd1b, Pcnx1, Parp8, Rab22a, Gphn, Snap25, Tox, Pdap1, Slc4a8, Sfmbt1, Mast4, Scyl2, Ppp6r3, Gins2, Srgap3,
Mtcl1, Creb1, Arel1, Nfib, Neurod1, Fam219b, Marcks, Srsf6, Kpna3, Acvr2a, Sez6l2, Fosl2, Mapk10, Hipk1, Csgalnact2, Tbc1d4, Rpl31, Ahdc1, Dusp14, Ptgfrn, Kdm5c, Snx30, Lcor, Casp3, Tent4a,
Klf12, Camk2n1, Tent4b, Acbd3, Slc25a36, Xrn1, Mier3, Mapk6, Appbp2, Glcci1, Stag1, Polr2c

Predicted targets whose best site is 7mer-m8 (189):
5031439G07Rik, Abcd1, Adamtsl3, Adcyap1r1, Aff3, Anapc15, Arfgef2, Arhgap35, Arhgef2, Arl4c, Atp5po, Bcl11b, Bhlhe40, Btg1, Bysl, Cacna1h, Camta2, Castor2, Cbfa2t2, Ccdc85b, Ccne1, Ccnl2, Cd2ap, Cdk19, Cdk5rap3,
Cdr2l, Cecr2, Celf5, Chmp7, Cit, Clmp, Cotl1, Cpeb4, Ctdsp1, Ctif, D17H6S53E, Daam2, Dcun1d2, Dcx, Derl1, Dgkk, Dnm1, Dtx1, Efnb3, Ezh2, Fam124a, Fat1, Fbxo10, Fign, Frmd4a,
Fstl4, Galntl6, Ggcx, Gins1, Gm10545, Gm19345, Gm20431, Gnai2, Gpr3, Gprin3, Hoxd11, Hs6st3, Iglon5, Ildr2, Immt, Iqsec2, Jmjd1c, Kcna2, Kcnh1, Kcnj3, Kcnj4, Kcnma1, Kcnq1, Kctd15, Kif21b,
Kmt2c, Lcn2, Ldhd, Lhfpl4, Limch1, Lrrc75b, Map2k7, Mapre3, Meaf6, Med26, Mex3a, Mfap3, Mink1, Mllt6, Mlxip, Mnt, Mocs1, Mov10, Msi1, Mtcl2, Mtus2, Myef2, Mzf1, Naa15, Nbea,
Nebl, Nnat, Nova2, Nppc, Nptx1, Nrm, Nsun3, Ntm, Nudcd3, Nxn, Oas3, Odr4, Oxtr, Pclo, Pde3a, Peli3, Phactr4, Phox2b, Pitpnm3, Plagl2, Plch2, Plppr1, Prox1, Prpf4b, Psme3ip1,
Psmf1, Ptp4a1, Ptpre, Qsox1, Rad18, Raver1, Retreg3, Rhobtb2, Rims3, Rnf222, Rsf1, Rufy2, Satb1, Scn1b, Scn3b, Scrt1, Sema4c, Sesn3, Sfmbt2, Shank2, Shfl, Slc20a1, Slc38a1, Slc6a17, Slc6a8,
Slc7a11, Slco3a1, Smg1, Smurf1, Sobp, Sort1, Sox4, Spidr, Srrm4, Stk4, Syngr4, Sys1, Taok1, Tbl3, Tmem198, Tmem266, Tmod2, Tnik, Tpd52l2, Tram1, Trip6, Trp53bp1, Tsr1, Ube2v1, Unc5a,
Unc5c, Upf2, Usp14, Wdr82, Ypel4, Zbtb44, Zc3h7b, Zeb2, Zfp467, Zfp696, Zfp764l1, Zfyve26, Zmynd11, Znrd2

Predicted targets whose best site is 8mer (304):
Nlgn2, Mtx2, Sirt1, Jmjd8, Nol6, Cfap74, Impact, Nkapd1, Foxc1, Slx4, Ubp1, Vwc2l, Gpihbp1, Nit1, Cbx6, Lman1, Arhgap44, Pyurf, Pou6f1, Dtx4, Cnot9, Eid1, Hk1, Ctdspl2, Acap3,
Zfp36l2, Rpa1, Atcay, Pdik1l, Ttc14, Mxd1, Chst11, Fes, Lamc1, Nsmce2, Pde7b, Tram2, Lsm14a, Slc16a2, Kif14, Mier2, 1110002E22Rik, Ank1, Zfp551, Rims2, Eri1, Kmt5b, Mtf2, Traf7, Pxk,
Lrrc14b, Dnmt3a, Zfp275, Gk5, L3mbtl3, Atp1a2, Kdm6b, Ap1g2, Lin52, Zfat, Caln1, Gjb2, Nek2, Rcor3, Adcy1, Tiparp, Nfix, Trps1, Ctu2, Dvl2, Itm2c, Baz1b, Asxl3, Ackr2, Hdac4,
Gabrb1, 2510002D24Rik, Med19, Trp53inp2, Acot13, Rab3gap1, Azgp1, D630044L22Rik, Ntf5, Rs1, Prss8, Gatad2b, Klf11, Septin11, Smap2, Gadl1, Ina, St6galnac4, Klhl25, Loxl1, Unc5d, Zfp148, Pappa, Ins2, Coq9,
Prpf40a, Rhbdd1, Vapb, Rock2, Fam171a1, Kat6a, Ccdc85c, Desi2, Mxd4, Arrdc3, Scai, Cnot6l, Arl5b, Has3, Ahcyl2, Trim62, H3f3b, Aox1, Fbxo46, Ino80, 4930571K23Rik, Zfp827, Col4a2, Dnajc5, Bnip3l,
Rps6ka1, Usp10, Fcamr, Epha8, Dglucy, Ppard, Slc39a5, Lst1, Esrrb, Thrb, Lzts3, Epas1, Imp4, Ccnd3, Prrt4, Sqstm1, Hepacam, Gpatch2l, Thap11, Dennd1a, Kif26a, Tcf3, Clvs1, 5730596B20Rik, Pllp,
Hmgxb4, Slc35f1, Cped1, Cabp4, Fbln5, Sptb, Ptk2, Fcho1, Ammecr1, Rab3il1, Zcchc17, Ppm1l, Zfp292, Szrd1, Psd2, Preb, Ptpn3, Ybx3, Rtn4rl2, Glmp, Itga3, Chd6, Raly, Mcu, Atp11c,
Clock, Mbtps2, Zcchc14, Dppa4, Map3k11, Macf1, Foxp4, Cacul1, Cers4, Arl6ip5, Trim15, Ing1, Corin, Arhgap4, Sorbs2, Thrap3, Asxl2, Ido2, Ppm1f, Ankrd54, Seh1l, Smad4, St6galnac2, Arhgap42, Vstm2l,
Nudt6, Edf1, Zfp609, Elmod3, Bhlha15, Fermt2, Lhx1, Adgrl3, Cnga4, Esrp2, Eng, Slc17a7, Ptpn11, Gm815, Gng2, Elof1, Bltp3a, Arf1, Adra1d, Reln, Phf21a, Psd, Lypla1, Jazf1, Efcc1,
Zer1, Gja5, Clns1a, Rpp14, Fem1c, Sh2b3, Fyco1, Sin3a, Zkscan4, Mgat5b, Ppargc1a, Itpripl2, Sncb, Plekhm1, Usp47, Tet2, Dscam, Tmtc4, Gatad2a, Ago1, Zmiz1, Stn1, Tmub2, Clec1a, Limk1,
Zfp385a, Diablo, Tulp4, Dennd6a, Syn3, Tnk1, Senp1, Rgr, Pwwp2a, Relch, Eif4ebp1, Nav2, Cep57, Ddx39a, Arhgef3, Plxnb2, Galnt16, Arhgap32, Rmnd5a, Rhoc, Dhdds, Ttll12, Nt5m, Ptpn2, Gm9804,
Grin2b, Cnot8, Slc25a25, Sh3gl2, Ppargc1b, Dcp1a, Ralgps1, Csnk2a2, Trit1, Rara, Josd1, Dcun1d4, Adamts17, Rcan2, Trp53bp2, Stxbp5, Draxin, Kbtbd4, Ecm1, Ifrd2, Uimc1, Emb, Thada, Rem2, Rela,
Nsmf, Sox12, 6430548M08Rik, Cldn12
